Right arm predicted mass 23122 raw
Homo sapiens, Enrichr library UK Biobank GWAS v1

Set type: genes mapped to variants associated with a trait
Resource: https://www.ukbiobank.ac.uk/tag/gwas/

Genes (814):
AADAT, ABCB7, ABHD15, ABHD17C, ACAN, ACBD4, ACSS2, ACVR2B, ADAMTS10, ADAMTS17, ADCY9, ADGRD1, ADGRG6, AFF3, AGBL4, AGGF1, AHCY, AIFM1, AK5, AKAP13, AKAP7, AKR1C1, AKR1C2, AKR1C8, ALS2CL,
AMMECR1, ANAPC10, ANAPC13, ANKMY1, ANKRD11, ANKRD6, AOC1, AOPEP, AP3B1, APC, ARHGAP21, ARHGEF26, ARID1B, ARID3B, ARID5B, ARL15, ARRDC5, ASCC3, ASXL1, ASXL2, ASXL3, ATAD2B, ATAD5, ATG13, ATP10A,
ATP2B1, ATRX, AUTS2, AXIN2, BABAM2, BAIAP2, BANK1, BBS9, BCKDHB, BCL11B, BCL2, BCL2L11, BCL6, BDNF, BHLHE22, BICD2, BLK, BLMH, BMP2, BMP6, BNC2, BOK, BOP1, BPNT2, BPTF,
BRINP1, BRWD3, C12orf42, C14orf39, C17orf67, C1orf185, C2CD4A, CABLES1, CACNA1D, CACNA1S, CACNB3, CADM2, CADPS, CADPS2, CALCR, CALN1, CAMK1G, CAMK2N2, CAMKMT, CARMIL1, CASK, CASZ1, CBFA2T2, CBLN4, CBX1,
CBX8, CCDC13, CCDC66, CCDC91, CCN3, CCND1, CCND2, CCND3, CCNE1, CD164, CD34, CDC25A, CDC42EP3, CDC42EP5, CDK2, CDK6, CDK8, CDKN1B, CELF4, CENPW, CEP120, CFAP299, CFAP61, CGGBP1, CHCHD7,
CHFR, CHIC1, CHRDL1, CHURC1-FNTB, CIAO3, CIMIP6, CIT, CITED2, CLASP2, CLXN, CMIP, CNBD2, CNKSR3, CNNM2, CNOT4, COL14A1, COL16A1, COL24A1, COLGALT2, COMT, COP1, COQ10B, COX6A1, COX7A2L, COX7C,
CPNE4, CPS1, CREB1, CREB5, CRIP1, CRTAC1, CSF2, CSHL1, CSTF2T, CT83, CTNNAL1, CUL3, CWH43, CXorf66, CXXC5, CYBRD1, CYLC2, CYSLTR1, CYTH1, DAB2, DACH2, DAP3, DCAF8L2, DCBLD2, DCST2,
DCUN1D4, DDC, DDIT4L, DDX27, DDX6, DECR1, DEFB112, DELEC1, DGKH, DGLUCY, DICER1, DIDO1, DIPK2B, DIRC3, DIS3L2, DLEU1, DLEU7, DLG5, DLK1, DMD, DMP1, DMRT2, DNA2, DNAH14, DNAJB4,
DNAJC1, DNAJC15, DNM3, DNMT3A, DOC2A, DOCK5, DOCK9, DOK7, DOT1L, DPF3, DPYD, DPYSL4, DRAM1, DTL, DYM, E2F1, E2F7, ECE1, EDNRB, EEF1AKMT1, EFEMP1, EFNA5, EGLN1, EIF2AK3, ELAVL2,
ELAVL4, ELF4, ELL, ELOVL6, ELP1, EMC3, ENTPD6, EP400P1, EPAS1, ERBB4, ERI1, ESR1, ETAA1, ETV6, EXD1, EXOC4, EXOG, EXOSC9, EZH2, FAF1, FAIM2, FAM114A2, FAM220A, FAM9B, FANCL,
FBLN2, FBN1, FBXO27, FBXO4, FBXW11, FBXW2, FBXW8, FGF16, FGF18, FHIP1A, FHIT, FILIP1, FIP1L1, FNDC3B, FOXF1, FOXO3, FRMD4A, FRRS1L, FTO, FUBP1, FZD3, GALR1, GAPVD1, GBE1, GCKR,
GCNT4, GDF5, GFPT2, GFRA3, GGPS1, GHR, GHSR, GIGYF2, GIPR, GJC3, GMDS, GNA12, GNAS, GNGT1, GNPDA2, GPATCH2, GPC1, GPC3, GPC5, GPR137C, GPR139, GPR160, GPR26, GRIK2, GRM4,
GRP, GSDMC, GXYLT1, GYPA, H2BC11, H2BC6, H6PD, HABP4, HBEGF, HDAC9, HDHD5, HEMK1, HEXIM1, HEY2, HHIP, HINT1, HLA-C, HLA-DQA1, HLA-DRB1, HMCES, HMGA2, HNF4G, HOXD12, HOXD13, HPCAL1,
HS6ST3, HSD17B12, HSPD1, HTR7, HUWE1, ID4, IER3, IFI44L, IFT81, IGF1, IGF1R, IGF2, IGF2BP1, IGF2BP2, IGF2BP3, IGFBP4, IHH, IL13RA1, IL17RC, IL36B, ILRUN, INO80C, INS-IGF2, INSC, INSR,
INVS, IPO9, IRS1, ISL1, ITCH, ITGB8, ITIH3, ITM2A, ITPK1, JAZF1, JPH3, KCNA4, KCNB2, KCND3, KCNE4, KCNH2, KCNJ15, KCNJ2, KCNK2, KCNK3, KCNN2, KCNQ1, KCNQ3, KCTD15, KCTD18,
KDM1A, KDM2A, KDM3B, KIAA1614, KIAA1671, KLF7, KLHL25, KLHL29, KNL1, KNTC1, KRTAP4-16, KRTAP4-9, L3MBTL3, LAMA3, LAMC1, LCORL, LHX3, LIN28B, LIN7B, LIN7C, LINC02869, LINC02875, LINC02912, LINGO2, LMF1,
LMO1, LMO3, LMOD1, LNX2, LRFN2, LRP1B, LRRC53, LRRK1, LTBP1, MACF1, MAGEE1, MAP2K5, MAP2K6, MAP2K7, MAP4K5, MAP7D1, MAPK10, MARK3, MBNL1, MC4R, MCL1, MCPH1, ME1, MED13L, MEF2C,
MEI1, MEIOC, MET, METTL15, METTL21A, MGA, MGMT, MKX, MLIP, MLLT10, MLXIP, MLXIPL, MMRN1, MOCS1, MPHOSPH6, MPPED2, MROH8, MRTFB, MSRA, MSRB3, MST1R, MSTO1, MSX1, MTMR3, MTMR7,
MTOR, MVK, MYCN, MYT1L, NAA25, NAV1, NBEA, NCOA3, NCOA6, NCOR2, NDRG3, NECTIN2, NEDD1, NEGR1, NEK6, NELL2, NEXMIF, NF1, NFAT5, NFATC4, NFIC, NFIL3, NIPBL, NOC3L, NPEPPS,
NPIPB8, NPR3, NPTX1, NPVF, NRP1, NRXN3, NTAN1, NTMT1, NUCKS1, NUCLEOLIN, NUDT12, NUDT6, NUP155, NUP160, NUPR1, ODF2L, OLFM1, OLFM4, OPRM1, OR12D2, OSBPL3, OTOL1, OTUD4, OXCT1, P2RY10,
P4HA2, PABPC4L, PABPN1, PACS1, PAH, PAM, PAPPA, PAPPA2, PARD3, PARD3B, PARK7, PARP12, PATJ, PBDC1, PCBP1, PCDH17, PCDH18, PCDH7, PCDH9, PCSK1, PCTP, PDE11A, PDE1A, PDE3A, PDE4B,
PDGFD, PDIA3, PDIA4, PDIK1L, PDXDC1, PDZRN4, PELI3, PEX2, PFKP, PGP, PHC1, PHC2, PHC3, PHKA1, PIAS2, PIEZO1, PIK3R1, PIP4K2A, PIP4K2B, PITPNM2, PITX1, PJA1, PKD1, PKHD1, PLAG1,
PLCL1, PLCXD3, PLEC, PLEKHA1, PLPP3, PMFBP1, PNKD, PNPLA1, POC5, POLG, POLR1H, PORCN, POU3F4, POU5F1B, PPARD, PPIL6, PPL, PPP1CC, PPP2R3C, PPP3R1, PPP6R3, PRDM10, PRDM14, PRIM1, PRKD1,
PRKG1, PRKG2, PRMT6, PRSS16, PRTFDC1, PSD4, PSEN2, PSMA5, PSMD7, PTBP2, PTCH1, PTEN, PTP4A2, PTPN13, PTPN14, QKI, QSER1, RAB11FIP5, RAB28, RAB5IF, RABEP1, RAD51B, RAD54L2, RALGPS1, RALY,
RALYL, RAP2C, RAPGEF6, RARB, RASGEF1B, RASGRF1, RASGRF2, RAVER2, RBM26, RCBTB1, REEP5, RELN, REST, RGMB, RNF144B, RNF212, RPL6, RPN2, RPS6KA5, RPS6KA6, RPS6KC1, RRAS2, RSU1, RTN4RL1, RXRA,
RYBP, S100PBP, SACK1B, SAMD10, SART1, SATB2, SBF2, SBK2, SCAND1, SCGN, SCMH1, SCN4A, SDIM1, SEC16B, SELENOP, SEMA3F, SETD1B, SETDB1, SFMBT1, SGO1, SH2B3, SH3BGRL, SH3GL1, SHROOM4, SIX1,
SKI, SLA2, SLBP, SLC12A4, SLC16A2, SLC22A2, SLC22A3, SLC25A16, SLC25A37, SLC25A46, SLC26A7, SLC2A2, SLC35D2, SLC35E2A, SLC38A2, SLC38A9, SLC39A11, SLC44A4, SLC6A4, SLC7A1, SLC9A4, SLCO1A2, SLF2, SLIT3, SMAD6,
SMARCA1, SMARCAD1, SMCO3, SMOC1, SMPD3, SNU13, SNX13, SOCS2, SOX5, SPAG17, SPAG6, SPATS2L, SPC25, SPG7, SPIDR, SPIN1, SPRED1, SPRY4, SPTBN2, SRPX, SS18, SSBP2, SST, STC2, STEEP1,
STK39, STX1B, STXBP6, SUFU, SUPT3H, SURF6, SYNGR1, SYTL4, TACC3, TAFA5, TAOK2, TAPBP, TARS1, TAT, TBX18, TBX22, TCEAL4, TCF4, TCF7L2, TECRL, TENT5A, TET2, TFAP2B, TGFB2, TIAM2,
TIMP3, TLCD3B, TLK1, TMEM117, TMEM160, TMEM161B, TMEM178B, TMEM18, TMEM182, TMEM229B, TMEM263, TNRC6A, TNRC6B, TOX4, TP53, TPBG, TRAF3, TRIB1, TRIM13, TRIM27, TRIM39, TRIM73, TRPS1, TSEN15, TSPAN6,
TSPAN9, TTC34, UBE2E3, UBE2V2, UBE3D, UBN1, UBXN7, ULK4, UNC79, UNCX, UPK3B, USP11, USP4, USP7, VAMP5, VCAN, VGLL4, VIRMA, VPS41, VRK1, WASHC3, WDR26, WDR35, WNK1, WNT4,
WNT5A, WNT9A, XKR9, XRN2, YTHDF3, YWHAB, YWHAQ, ZBED6, ZBTB26, ZBTB38, ZBTB7B, ZC3H4, ZCCHC13, ZCCHC24, ZCCHC4, ZDHHC11, ZDHHC15, ZEB2, ZFAT, ZFHX3, ZFP64, ZIC3, ZNF143, ZNF169, ZNF322,
ZNF346, ZNF423, ZNF462, ZNF469, ZNF503, ZNF599, ZNF608, ZNF628, ZNF638, ZNF678, ZNF800, ZRANB1, ZSCAN16, ZSWIM6
